Organism: Homo sapiens
Source: ChEA3 tissue library, lung
Content: genes co-expressed with the factor in samples of this tissue

Co-expressed genes (300):
SUSD6, HIPK3, IL1R1, AKAP13, SLC34A2, FAM20A, NEDD9, TACC1, ITSN2, RAB11FIP1, IL6R, ADGRF5, ARHGAP31, ABCA3, TNS1, TMPRSS2, STEAP4, CD302, ARRDC3, PDZD2, RASSF2, C3, PRKAR1A, MPP7, AHCYL2,
NR3C2, WWC3, LRRK2, WSB1, CRY2, PLXNA2, BCL6, EFCAB14, SMARCA2, DPYD, UBL3, ETS2, ITPR1, SGMS2, RAPGEF5, SOCS3, PARM1, SAMHD1, IL4R, SHROOM4, CELF2, LAMP3, HLF, GPD1L, NDNF,
SFTPA1, PARP14, CD93, CGNL1, FCHO2, CACNA2D2, TGFBR2, BTG2, ZFP36, FNIP2, SNX25, KLF9, DLC1, ACSL5, C2, CTSO, STOM, ICAM1, ATP11A, SLC15A2, PTPRE, UNC13B, SORBS1, TRANK1, MAOA,
CMAHP, TCIM, ATP8A1, SLC39A8, SFTPA2, SEMA4A, A2M, ERG, USP54, HLA-E, RALGAPA2, TXNDC11, CCDC69, GLUL, SELENOP, LRIG1, FCHSD2, FOSL2, PARP9, AFF1, NPR1, IQSEC1, NAPSA, SNX30, SPARCL1,
SFTPB, ST6GAL1, ITM2B, CYTH1, HIPK1, RHOBTB2, NCOA7, SYNE1, AQP1, ELAPOR2, CAT, ROS1, ASAH1, TAPT1, SPATA13, RPS6KA2, CTSH, C4A, ATP13A4, MAST4, AQP4, DRAM1, YPEL2, CMKLR1, CPEB4,
KDM7A, PGS1, FBXL5, NCOA1, CSRNP1, NPNT, LMO7, PRDM2, CBX7, LRRFIP1, MEF2A, ATXN7, RNF145, MPZL2, PLEKHG1, EDEM1, CLIC5, PRKCE, UTRN, ITGB6, ABHD2, HLA-DOA, CCDC186, BHLHE40, CYBRD1,
NOD1, GAS7, LPIN2, DMBT1, GSAP, DUSP16, MTMR10, BRAF, UBA7, MAN1A1, SWAP70, SGK1, TNXB, PELI1, QKI, CEBPD, MAFB, ABI3BP, FLRT3, DOCK4, CD4, MEGF9, GNAQ, HOPX, AHR,
MAP3K3, CTSS, SNX1, FGL2, SLCO4C1, JUNB, TMT1A, DOCK9, GRK3, SECISBP2L, C1orf116, COL6A5, FRMD4B, WWP2, FBXL3, CALCOCO1, ADCY7, SPON1, KIF13B, RAPGEF1, RHOU, MARF1, SFTPD, TPPP, SUSD2,
AXIN2, KDR, PTP4A3, PPP2R5A, CLIC2, FHL5, CFI, STAT6, NEBL, LUM, PIGR, RIPK1, GRAMD4, EPAS1, RAB27A, XBP1, SACM1L, ECM2, JAK2, PER1, TBC1D9, PLXND1, CASZ1, FHDC1, PLXDC2,
GPBP1L1, ERAP1, HECA, PDLIM3, SAT1, KLHL24, RBL2, PCDH17, KLF6, PPP1R13B, SHE, BCL6B, PLXNC1, SPOCK2, KLF13, N4BP1, OTULINL, RNF144B, STX12, RBMS1, DHCR24, INSR, DOCK2, TNS2, AEBP1,
C11orf96, ABLIM1, CDH5, SFTA3, RNF38, C1RL, SYNPO, MAGI3, RASGRF1, RGL1, MFSD2A, CYBB, PLA2G4F, CDKL2, DUOX1, UBR2, PIGA, MCL1, TP53INP1, CFLAR, ZCCHC2, JMJD1C, SGMS1, NCKAP1L, SLFN11,
PJA2, DAAM2, MPEG1, TMEM163, SNRK, PTK2B, RNF180, SLIT3, SLC26A9, FYCO1, FGD4, NBEAL2, CRTAC1, SLC46A2, ADAMTSL2, MRC1, TIMP3, KCTD12, CTDSP2, GAB2, ADPRH, AOC3, STAT5A, RNASE1, HEYL

Transcription factor: STAT3 (signal transducer and activator of transcription 3)
